Gene set: MYELOMA HY SUBGROUP DOWN
Species: Homo sapiens
Database: SignatureDB (Staudt laboratory)

Genes (46):
- AGA
- AP1S2
- APBB1IP
- TPGS2
- CCDC167
- CALHM2
- CD52
- CD86
- CKS1B
- CST3
- DEK
- DEPTOR
- DNAJC12
- DOCK11
- DPM3
- EIF4EBP2
- GAREM1
- GBA1
- IL27RA
- IRF2BP2
- KCNN3
- LHPP
- MSTO1
- MYO1B
- NANOS1
- NES
- NTAN1
- OPN3
- PDIA6
- PKIA
- PLP2
- PRSS16
- RAPH1
- RBMS1
- S100A4
- SGPL1
- ST3GAL1
- TAGLN2
- TBCE
- TCFL5
- TIMP1
- TMBIM6
- TMEM107
- TP53BP2
- TSEN15
- WARS1
